Organism: Homo sapiens
Source: miEAA, NPInter mature

microRNAs (8):
- hsa-miR-138-2-3p
- hsa-miR-193b-3p
- hsa-miR-196b-3p
- hsa-miR-423-5p
- hsa-miR-485-3p
- hsa-miR-493-5p
- hsa-miR-520f-3p
- hsa-miR-6884-5p

microRNA set: C16orf58
